Gene set: TG(20:0/24:0/20:3n6)
Species: Homo sapiens
Database: Harmonizome dataset HMDB Metabolites of Enzymes
Link: http://www.hmdb.ca/metabolites/HMDB45647
Set type: metabolite
Association: protein-metabolite associations by manual literature curation
Measurement: association by literature curation

Genes (34):
- APOE (apolipoprotein E)
- LIPC (lipase C, hepatic type)
- MOGAT1 (monoacylglycerol O-acyltransferase 1)
- MOGAT3 (monoacylglycerol O-acyltransferase 3)
- CPT2 (carnitine palmitoyltransferase 2)
- P4HB (prolyl 4-hydroxylase subunit beta)
- CPT1B (carnitine palmitoyltransferase 1B)
- APOC3 (apolipoprotein C3)
- CETP (cholesteryl ester transfer protein)
- CD36 (CD36 molecule (CD36 blood group))
- LIPA (lipase A, lysosomal acid type)
- MOGAT2 (monoacylglycerol O-acyltransferase 2)
- DGAT1 (diacylglycerol O-acyltransferase 1)
- CPT1A (carnitine palmitoyltransferase 1A)
- MTTP (microsomal triglyceride transfer protein)
- CES1 (carboxylesterase 1)
- LIPF (lipase F, gastric type)
- PNPLA3 (patatin like domain 3, 1-acylglycerol-3-phosphate O-acyltransferase)
- PNLIPRP2 (pancreatic lipase related protein 2 (gene/pseudogene))
- LIPE (lipase E, hormone sensitive type)
- LPL (lipoprotein lipase)
- DGAT2 (diacylglycerol O-acyltransferase 2)
- APOA5 (apolipoprotein A5)
- APOA1 (apolipoprotein A1)
- APOB (apolipoprotein B)
- PLB1 (phospholipase B1)
- APOA4 (apolipoprotein A4)
- SLC27A1 (solute carrier family 27 member 1)
- CEL (carboxyl ester lipase)
- LIPG (lipase G, endothelial type)
- PNLIP (pancreatic lipase)
- PNPLA4 (patatin like domain 4, phospholipase and triacylglycerol lipase)
- MGLL (monoglyceride lipase)
- PNLIPRP1 (pancreatic lipase related protein 1)
